Regulator (lncRNA or gene): AC016745.3 (long independently transcribed non-coding RNA 2966)
Species: Homo sapiens
Database: LncTarD

Negatively regulated targets (2):
- NONO (non-POU domain containing octamer binding): Prostate cancer, cell proliferation(+);cell migration(+);cell invasion(+); PMID 34833084
- AR (androgen receptor): Prostate cancer, cell proliferation(+); PMID 34833084
